Phenotype: normal mitochondrial fission
Species: Schizosaccharomyces pombe
Database: PomBase single-locus phenotype annotations
Description: A cellular process phenotype observed in the vegetative growth phase of the life cycle in which mitochondrial fission, the division of a mitochondrion into two or more separate compartments, is normal (i.e. indistinguishable from wild type).
Identifier: FYPO:0000897
Synonyms: normal mitochondrial division; normal mitochondrial fission during vegetative growth
Parent terms: is a normal cellular process during vegetative growth

Genes whose perturbation gives this phenotype (2):
- mmb1 (mitochondrial microtubule binder Mmb1): mmb1delta (deletion, microscopy) PMID:21856157
- yta4 (ATPase Msp1): yta4(EQ) (amino_acid_mutation, Not assayed or wild type, microscopy) PMID:37590302; yta4(AA) (amino_acid_mutation, Not assayed or wild type, microscopy) PMID:37590302
